ZNF395 (zinc finger protein 395)
Homo sapiens, ChEA3, GTEx co-expression library

Content: the 300 genes whose expression follows the factor's most closely across GTEx samples

Co-expressed genes (300):
SNX33, EEF1AKMT3, MIR210HG, BTF3, RPL10A, RPL14, RPL7, PDK1, RPL36A, EIF3D, RPL35A, RPS5, RPL12, RPS3A, GAS5, FBL, RPS14, DDB2, RPL22, RPL41, TRIM4, RPS15A, IMPDH2, RPL36, TULP3,
RPS13, EIF3E, AEBP2, RPL18A, RPL30, RPS10, RPL23, EIF3F, RPS7, RPL11, NOP53, RPL18, EGFR, SLC25A43, TRAF3IP2, WASF2, SMAD5, RPL29, RPL39, RPL35, SH3GL1, EVC2, RACK1, RPL27, RPL17,
RPL7A, DENND4C, KLF8, RPL23A, RPL8, VGLL4, TUSC2, TRIP6, JAG1, STK24, RPS16, RPS18, RPL26, RPS21, LINC01265, RPL32, DYNLL2, GNG12, RPS12, PAWR, RPS23, ZNF12, RPS3, SERTAD2, SS18,
RPL34, ARMCX5, BTAF1, RPLP0, SNHG33, RPL9, PIAS3, SPATA2, SIRAL1, MIDEAS, PGP, EIF2S3, RPL27A, SNORA59A, PINK1, PTBP1, RPS19, LRIG3, KDM3A, RPL5, IPO13, ATF7, PPP1R13L, MYO1E, RNF217,
RPL10, CPNE3, ZBTB5, ELL2, SPICE1, ATP7A, ARNT, SEC31A, TRIT1, ZC3HAV1L, EEF1B2, RPL6, COXFA4L2, SLC35F2, PIGL, RPS29, RPS9, SNHG29, ATXN3, ATP10D, RYK, RPL19, DHX15, SEC61A2, PGRMC2,
RARG, HNRNPD, TMEM170B, RPS25, CMC2, CENPC, ISCA1, NOTCH3, NONO, ZNF823, ZNF292, ACOX3, NEMP1, ANKRD37, RNF157, RPLP1, RPS27A, CHMP4C, FZD6, YAP1, APOO, PRRC1, ZFP36L1, QSER1, PLEKHB2,
SNX9, TP53, FAM217B, RPS2, MTAP, RPS4X, OAZ2, TECPR2, RPL21, CNOT12, ATL3, PPP1R3F, RPS6, ROGDI, EIF2D, HAGH, RPS28, PARP16, SMURF1, ABHD14A, LPIN3, SEC24B, ZNF343, AJUBA, RPS24,
NIPAL2, ACYP2, NME2, OTUD6B-AS1, MTMR9, TMBIM1, RELA, DVL2, NT5M, SNAPC5, DDIT4, KIF1B, RPS20, CLCN4, UNC45A, LINC01963, DTWD1, GID8, ZNF705EP, COX10-DT, CCDC92, MRPL28, RCHY1, LDB1, TMEM43,
NGRN, RPS15, MON1A, RIPK4, SYNJ1, PCMT1, ALG9, IRF2BP2, FAM169A, TRMT44, TDRKH, PDS5A, OCLM, CNKSR3, SMARCD2, EEF1G, PDCD4, WDR7, EBPL, SNHG8, RAB4B, BHLHE40, KIAA0232, GRB7, TCAF2,
AMMECR1, MRE11, RPS6KL1, SUDS3, FRS3, RPL24, RPS8, ATPAF1, AMIGO1, KLF3, PIN1, FAU, ZNF442, NXPE3, MKKS, EVI5L, SLC12A9-AS1, BARD1, RPS27, HILPDA, ZNF561, WDFY2, FRRS1, DZIP1L, KLHL22,
ARHGEF19, PHB2, WRN, MAPRE3, SOWAHC, SNHG18, RBIS, NDUFA5, ERBB2, KBTBD6, ZFAND1, MAPT, KHNYN, MYOF, RFC1, NDUFA3, SNRNP25, PRRX2, TRIM37, PLEKHH3, POLR1E, EEF1A1, ACSL6, NCK1, GNAI3,
BCOR, GUSBP2, CD44, LIG4, FAM110C, CCDC120, FANCE, NEURL1, EIF3H, KIAA0408, ZNF791, TAF1, SMARCC1, MBD2, C6orf136, AMN1, RNH1, SMC5, NECTIN4, TTC1, SIX5, EIF3M, STOML1, UBE2M, TECTA
